# CHEMBL263090

Organism: Homo sapiens
Source: DSigDB
Evidence: Therapeutic Target Database

Inhibitor (4):
AVPR1A, AVPR1B, AVPR2, OXTR
